Organism: Saccharomyces cerevisiae
Source: Enrichr library PPI Hub Proteins
Set type: proteins that physically interact with the named protein or belong to its complex
Resource: http://amp.pharm.mssm.edu/X2K

Genes (144):
UTP5, RSR1, SKT5, ESF2, NAF1, RPB3, CDC12, NOG2, SEC31, EDE1, JSN1, CYS4, TOP2, TOS1, BRE5, ARA1, LYS4, VPS54, MSN2, NTH1, NUC1, CBK1, SRB5, TIP1, ECM10,
MON2, RPT6, SEC2, HAP3, CAB3, SSA4, SEC16, RAD1, IDP1, ARO1, OYE2, TDH1, ERG13, BLM10, LPD1, FUR1, ATG3, SLC1, IMD4, MCM3, ACS2, LAT1, RPN1, HCA4, VPS13,
GET4, TGL5, HOS4, KRI1, RRP5, ERP2, NUP2, SEC63, SLN1, SOF1, PSF3, ENO1, RPS29B, SAW1, RRP45, ADE13, MAM3, SRS2, SOL1, RPL1A, DUO1, SVL3, SOD1, TDH2, SIL1,
ROT2, VPS17, INO80, PRT1, GND1, SEC23, CHS5, NUP1, PGK1, VIP1, KIN1, RIX7, SAS4, PSF2, BUR6, LYS9, NAR1, VPS52, SCJ1, ALG12, PIR1, MET12, LYS20, STU2, SFB3,
FBA1, PSA1, IPP1, DPH1, IXR1, NOP7, YJU2, TBF1, ELA1, GLR1, NUT1, HOM6, TRM3, HCH1, VPS45, BCY1, SEC66, DLS1, PWP1, AFR1, SEC72, STO1, IES1, MFT1, HSP150,
DPM1, DIA1, CEX1, EFB1, LSM3, HTB1, ROX1, VPS53, HTA2, SDS23, SCW11, LYS21, PPH3, URB2, THS1, ILV5, RPL34B, UTP22, TEF1

Set: KAR2
